Organism: Homo sapiens
Source: ChEA3 tissue library, hematopoietic
Content: genes co-expressed with the factor in samples of this tissue

Co-expressed genes (300):
RPL7AP61, GPATCH11P1, VWA5B2, SBF1, ATP2A3, RP11-302B13.1, INTS1, TCF3, CTB-133G6.1, RP11-622A1.1, MTND1P34, PFKL, FAM53B, TLE5, PRSS48, SYVN1, TP53I13, HIP1R, DCAF15, PSMD10P1, RCSD1, AC005154.8, AP000593.6, NOP53, TSPY5P,
SUGCT, PAX5, ZNF184, LOC440461, IGHM, SEPTIN9, PTPN20CP, KREMEN2, NEURL4, ARPP21, AEBP1, NIBAN3, NDOR1, SNRNP70, HIGD1AP18, ABCA7, CEP131, ANAPC2, TTC7A, SLC4A2, CSNK1G2, NUMA1, ARHGEF18, CD79A, CARD11,
TMUB1, TELO2, PITPNM2, PRRC2A, SLC22A5, TMEM259, RASGRP2, TCL1A, SCAF1, DCDC2B, HCFC1, CDC42BPG, INO80E, MYO18A, SPPL2B, AC110754.3, CHTF8, AC131097.4, PRR12, NELFB, OR1B1, CALML6, MAZ, KLHL14, CCDC106,
FSCN2, ATXN2L, MAPK8IP3, TBC1D10C, RP11-504P24.5, GAPDHP44, REPIN1, ZMIZ2, ZNF316, RAPGEF1, CD19, DGCR2, MARK2, SCRIB, S100A1, GRAMD4, RP11-535I24.2, AP001258.5, PCNX3, MTA1, U2AF2, PPP1R9B, AMDHD2, NUP205, BACH2,
SLC25A5P1, RBM42, PRKCG, SRRM2, CSK, ARHGAP45, IGLVIV-59, TNK2, RALY, CIC, FBXL19, ESS2, GRK2, SF3A2, FBRSL1, CD72, TRAF4, SIT1, CTC-498M16.3, CICP14, MAFA, KDM5C, TRABD, RPS27P16, ABHD16B,
TEPSIN, ARHGEF2, MMP28, EEF2, PIK3CD, TSC22D4, RP11-379F4.1, ESRRA, FZR1, RP11-761B3.1, ABHD17A, RHOT2, SUN2, PRR22, KLF16, CTD-2207O23.3, KLHL17, BAG6, ILF3, U91328.2, H2AX, ATP13A1, SGSM3, ASH2LP1, LIMD2,
UBTF, DNM2, CLASRP, RP4-583P15.15, AC005042.2, RPL31P12, PKN1, DDX54, FBXO10, WDTC1, CAPN15, TMC6, IQSEC3P1, CMTR1, ZDHHC8, KHSRP, PARP10, DGKD, HNRNPUL2, TSSK5P, VARS1, IZUMO4, RP11-958N24.1, TRAF7, PBXIP1,
CELSR2, KLC2, RP4-816N1.8, CDC25B, KIFC1, CDAN1, DTX1, TMPO, STRN4, UTS2R, KMT2D, HNRNPUL1, LENG8, BCL7A, AC104650.1, MIB2, SAC3D1, SLC35E2B, FPGS, HNRNPL, CNOT3, ZNF865, DOT1L, RP13-128O4.3, UBE2S,
CLCN7, REXO1, TRIM28, CTC-512J12.7, EIF4H, LONP1, INPPL1, PTBP1, ADAT3, RP11-2C24.9, AC140076.1, CYFIP2, CDH24, LINGO3, AP1B1, ISY1-RAB43, PPP6R1, RPS2, ZNF296, ARHGAP33, SIPA1, SMARCA4, TSC2, TLR9, SENP3,
LAMA5, RP11-58A17.3, NTN3, USP20, TMEM129, CD22, DTX2P1, CIITA, ZNF598, LMNTD2, ZNF777, RP11-767N6.2, CCAR2, HORMAD1, ZNF768, ARF5, YDJC, SCYL1, ECI1, SF1, USF2, SART1, MKNK2, MARK2P8, IKZF1,
AC009784.4, RNF224, FUS, CARMIL2, AP3D1, UPF1, PSMD3, BAHCC1, PPP1R12C, SMO, PRAG1, CICP22, MTA2, BIRC6, HNRNPUL2-BSCL2, USP19, HMGA1, CTC-281F24.5, HECTD4, ACADS, SH3BP5L, LMNB2, DAZAP1, INPP5D, CLPTM1,
BRD2, ZNF653, ARHGEF1, KB-1410C5.4, FBXW5, ORMDL3, GJD3, LEMD2, RASA3, TTYH3, LRCH4, PCYT2, MAPKBP1, ARFGAP1, TAOK2, HNRNPA0, DVL1, DDX17, SDF4, NFKBIL1, CTU1, UBALD1, LMF2, LMNB1, MEGF11

Transcription factor: ZNF775 (zinc finger protein 775)
